glutathione transmembrane transporter activity
Rattus norvegicus, Gene Ontology annotations

Enables the transfer of glutathione, the tripeptide glutamylcysteinylglycine, from one side of a membrane to the other.

Identifier: GO:0034634
Parent terms: is a tripeptide transmembrane transporter activity; is a modified amino acid transmembrane transporter activity; is a sulfur compound transmembrane transporter activity
Aspect: molecular function
Evidence codes: IBA biological aspect of ancestor; IEA electronic annotation; IMP mutant phenotype; ISO sequence orthology; ISS sequence or structural similarity

Genes annotated directly (7):
- Slc13a3 (solute carrier family 13 member 3): enables, ISO
- Slc25a40 (solute carrier family 25, member 40): enables, ISS; IEA; ISO
- Abcc1 (ATP binding cassette subfamily C member 1): enables, IMP PMID:12125073; IBA; IEA; ISO
- Slc25a39 (solute carrier family 25, member 39): enables, IEA; ISO
- Abcc4 (ATP binding cassette subfamily C member 4): enables, ISS; ISO
- Abcc5 (ATP binding cassette subfamily C member 5): enables, ISO
- Gja1 (gap junction protein, alpha 1): enables, ISO
